amino acid biosynthetic process
Canis lupus familiaris, Gene Ontology annotations

The chemical reactions and pathways resulting in the formation of amino acids, organic acids containing one or more amino substituents.

Identifier: GO:0008652
Synonyms: amino acid anabolism; amino acid biosynthesis; amino acid formation; amino acid synthesis; cellular amino acid biosynthetic process
Parent terms: is a amino acid metabolic process; is a biosynthetic process
Child terms with annotated genes: L-ornithine biosynthetic process (1); aspartate family amino acid biosynthetic process (8); serine family amino acid biosynthetic process (11); pyruvate family amino acid biosynthetic process (3); glutamate family amino acid biosynthetic process (13); GABA biosynthetic process (3); L-selenocysteine biosynthetic process (3); L-citrulline biosynthetic process (3); beta-alanine biosynthetic process (1); carnosine biosynthetic process (1); amino acid salvage (4); D-serine biosynthetic process (3); erythrose 4-phosphate/phosphoenolpyruvate family amino acid biosynthetic process (2)
Aspect: biological process
Evidence codes: IEA electronic annotation

Genes annotated directly (1):
- ALDH18A1 (aldehyde dehydrogenase 18 family member A1): involved in, IEA

Further genes annotated to more specific terms (48):
A0A8I3ML56, A0A8I3MNV6, AGXT, AGXT2, ASL, ASNS, ASPA, ASS1, BCAT1, BCAT2, BHMT, BHMT2, CAD, CARNS1, CBS, CTH, DAO, DPYD, GAD1, GAD2, GLS, GLUL, GOT1, HACL2, LOC119863969,
LOC119863976, LOC119868948, LOC483960, MTR, MTRR, NAGS, NIT2, NOXRED1, OAT, OTC, PAH, PCBD1, PSAT1, PSPH, PYCR1, PYCR2, PYCR3, SEPHS1, SEPHS2, SGSM2, SHMT1, SHMT2, THA1
